Organism: Sus scrofa
Source: Gene Ontology annotations
Aspect: molecular function
Evidence codes: IEA electronic annotation

Genes annotated directly (2):
- MSH3 (mutS homolog 3): contributes to, IEA
- MSH2 (mutS homolog 2): contributes to, IEA

GO term: dinucleotide repeat insertion binding
Binding to a double-stranded DNA region containing a dinucleotide repeat insertion or a deletion resulting in unpaired dinucleotide repeats.
Identifier: GO:0032181
Parent terms: is a dinucleotide insertion or deletion binding
